# fatty acid elongation, saturated fatty acid

Organism: Homo sapiens
Source: Gene Ontology annotations
Aspect: biological process
Evidence codes: IBA biological aspect of ancestor; IDA direct assay; IEA electronic annotation; IGI genetic interaction

Elongation of a saturated fatty acid chain.

Genes annotated directly (8):
- ELOVL1 (ELOVL fatty acid elongase 1): involved in, IDA PMID:20166112; IDA PMID:20937905; IEA; IBA
- ELOVL2 (ELOVL fatty acid elongase 2): involved in, IEA; IBA
- ELOVL3 (ELOVL fatty acid elongase 3): involved in, IDA PMID:20937905; IEA; IBA
- ELOVL4 (ELOVL fatty acid elongase 4): involved in, IDA PMID:20937905; IEA; IBA
- ELOVL5 (ELOVL fatty acid elongase 5): involved in, IEA; IBA
- ELOVL6 (ELOVL fatty acid elongase 6): involved in, IDA PMID:20937905; IGI with UniProtKB:Q9VV87 PMID:26214738; IEA; IBA
- ELOVL7 (ELOVL fatty acid elongase 7): involved in, IDA PMID:19826053; IEA; IBA
- HSD17B12 (hydroxysteroid 17-beta dehydrogenase 12): involved in, IDA PMID:25003994

Identifier: GO:0019367
Parent terms: is a fatty acid elongation
